De Barsy syndrome
Homo sapiens, Enrichr library Rare Diseases AutoRIF ARCHS4 Predictions

Set type: genes associated with a disease
Resource: https://amp.pharm.mssm.edu/geneshot/

Genes (200):
KHSRP LTBP2 CALR VEGFC NACC1 KDELR2 CAVIN1 SHC1 CCDC80 EPHB4 SLC12A4 MYO1C NOC2L SF3B3 LRPPRC TTLL12 SEC24D MYBBP1A COL6A3 NDST1 CARM1 B4GALT2 LRRC59 COPA RRBP1
ITGB1 NR5A1 MARVELD1 PIEZO1 ZC3H7B PLCB3 MLEC ACTN4 CALU FSTL1 SCARB1 CYP17A1 EXT2 P3H1 PRKDC LRP5 VCL MOGS AARS1 SLC39A14 PTBP1 LAMB1 UBE3C EIF4G1 FKBP10
SLC4A2 NOMO1 NT5DC2 ICMT BMP1 CHPF2 POFUT1 SERPINH1 EIF3C HNRNPL HDLBP ACLY NCLN P4HB PXDN VCP SLC7A1 TAGLN LMAN1 CD151 IPO5 HSPD1 MCM4 FRMD6 EHD2
NID1 LDLR IMPDH2 CLIC4 PPIB OSMR COPG1 CYP11A1 CHPF LAMB2 RCC1 YARS1 LAMC1 UGGT1 TMED9 MCM2 SYDE1 GALNT2 NUP188 SLC1A5 FDXR INCENP COL6A2 ITGA11 HYOU1
MFGE8 EFEMP2 PDIA3 ADAMTS12 PDCD11 EIF4H CREB3L1 DHCR7 CAD SND1 VARS1 PLOD1 NUP205 KIRREL1 ANKRD52 COL12A1 VASN CKAP4 UBFD1 POFUT2 CCT3 EXT1 CYP11B1 RCN3 CCT7
KIFC1 LOXL2 RPN1 COL5A1 P3H3 RPN2 EIF3B SSRP1 PTK7 RAD23B SLC39A7 MRC2 XPOT SHMT2 SEC61A1 PES1 COL6A1 CYP21A2 TRIM28 IPO7 DHCR24 STC2 GPX8 IARS1 NOMO2
SCAP PARVA TRAF7 MYOF EMILIN1 PDIA4 CDH11 EMC1 LOX COL1A1 COL5A2 HSD3B2 DDR2 STIP1 BLTP2 LMNB2 PSMD3 PRMT1 GANAB GCN1 TBX3 EEF2 DDB1 IPO4 ILF3
SURF4 MXRA8 TPM4 LONP1 ABL1 ALDH1L2 ERGIC1 DHX37 GTF3C1 FN1 AHCY SEC23A CLMP GARS1 DDOST LOXL1 ATAD3A ITGBL1 EVC ADAMTS2 URB1 TRAM2 PDIA6 TMEM214 KDELR3
